# negative regulation of cell growth involved in cardiac muscle cell development

Organism: Sus scrofa
Source: Gene Ontology annotations
Aspect: biological process
Evidence codes: IEA electronic annotation

Any process that decreases the rate, frequency, or extent of the growth of a cardiac muscle cell, where growth contributes to the progression of the cell over time from its initial formation to its mature state.

Genes annotated directly (1):
- GSK3A (glycogen synthase kinase 3 alpha): involved in, IEA

Identifier: GO:0061052
Parent terms: is a negative regulation of cardiac muscle hypertrophy; is a negative regulation of cell growth; is a negative regulation of striated muscle cell differentiation; is a negative regulation of cardiac muscle tissue growth; is a regulation of cell growth involved in cardiac muscle cell development
Regulates: negatively regulates cell growth involved in cardiac muscle cell development
